# Short tibia

Organism: Homo sapiens
Source: DisGeNET, all sources
Class: Finding

Score 0.1 to 0.3 (17):
- BMPR1B (bone morphogenetic protein receptor type 1B)
- FLNB (filamin B)
- GLI3 (GLI family zinc finger 3)
- IHH (Indian hedgehog signaling molecule)
- LIFR (LIF receptor subunit alpha)
- SHH (sonic hedgehog signaling molecule)
- SHOX (SHOX homeobox)
- SLC35A2 (solute carrier family 35 member A2)
- ZBTB16 (zinc finger and BTB domain containing 16)
- GDF5 (growth differentiation factor 5)
- GPC6 (glypican 6)
- TCTN3 (tectonic family member 3)
- INTU (inturned planar cell polarity protein)
- DONSON (DNA replication fork stabilization factor DONSON)
- SMOC1 (SPARC related modular calcium binding 1)
- LMBR1 (limb development membrane protein 1)
- ALG12 (ALG12 alpha-1,6-mannosyltransferase)

UMLS: C1850259
